Phenotype: abnormal glossopharyngeal ganglion morphology
Species: Mus musculus
Database: Mouse Genome Informatics, Mammalian Phenotype annotations of single-gene genotypes
Description: any structural anomaly of the two groups of sensory neuron cell bodies associated with the ninth cranial nerve
Identifier: MP:0001096
Synonyms: abnormal cranial ganglion IX morphology; abnormal glossopharyngeal ganglia morphology
Parent terms: is a abnormal cranial ganglia morphology
Child terms with annotated genes: abnormal petrosal ganglion morphology (14); abnormal superior glossopharyngeal ganglion morphology (4); abnormal otic ganglion morphology (3)

Genes whose perturbation gives this phenotype (17):
- Dst (dystonin): Dst<Tg4>/Dst<Tg4> PMID:16289886
- pal: pal/pal PMID:21305688
- Tfap2a (transcription factor AP-2, alpha): Tfap2a<tm1Will>/Tfap2a<tm1Will> PMID:8622766
- Aldh1a2 (aldehyde dehydrogenase family 1, subfamily A2): Aldh1a2<grim>/Aldh1a2<grim> PMID:21305688
- Zic5 (zinc finger protein of the cerebellum 5): Zic5<tm1Sia>/Zic5<tm1Sia> PMID:15736266
- Nedd4 (neural precursor cell expressed, developmentally down-regulated 4): Nedd4<Gt(XA209)Byg>/Nedd4<Gt(XA209)Byg> PMID:24080509
- Ptk7 (PTK7 protein tyrosine kinase 7): Ptk7<chz>/Ptk7<chz> PMID:20704721
- Trim37 (tripartite motif-containing 37): mul/mul PMID:21305688
- Ptch1 (patched 1): Ptch1<wig>/Ptch1<wig> PMID:21305688
- Phox2b (paired-like homeobox 2b): Phox2b<tm1Jbr>/Phox2b<tm1Jbr> PMID:10360575
- Lmx1a (LIM homeobox transcription factor 1 alpha): Lmx1a<dr-J>/Lmx1a<dr-J> PMID:10842066
- Rdh10 (retinol dehydrogenase 10 (all-trans)): Rdh10<trex>/Rdh10<trex> PMID:17473173
- Tbx1 (T-box 1): Tbx1<tm1Bld>/Tbx1<tm1Bld> PMID:11971873
- Nr2f1 (nuclear receptor subfamily 2, group F, member 1): Nr2f1<tm1Mjts>/Nr2f1<tm1Mjts> PMID:9271116
- Egr2 (early growth response 2): Egr2<tm4Pch>/Egr2<tm4Pch> PMID:18524893
- arco: arco/arco PMID:21305688
- Crkl (Crk like proto-oncogene, adaptor protein): Crkl<tm1Imo>/Crkl<tm1Imo> PMID:11242111

Further genes annotated to more specific terms (18):
- Bdnf (brain derived neurotrophic factor)
- Chrd (chordin)
- Erbb2 (erb-b2 receptor tyrosine kinase 2)
- Erbb3 (erb-b2 receptor tyrosine kinase 3)
- Eya1 (EYA transcriptional coactivator and phosphatase 1)
- Gfra1 (glial cell line derived neurotrophic factor family receptor alpha 1)
- Hoxa1 (homeobox A1)
- Mecom (MDS1 and EVI1 complex locus)
- Neurog1 (neurogenin 1)
- Neurog2 (neurogenin 2)
- Nrg1 (neuregulin 1)
- Nrtn (neurturin)
- Ntf3 (neurotrophin 3)
- Ntf5 (neurotrophin 5)
- Ntrk2 (neurotrophic tyrosine kinase, receptor, type 2)
- Ntrk3 (neurotrophic tyrosine kinase, receptor, type 3)
- Phox2a (paired-like homeobox 2a)
- Prdm12 (PR domain containing 12)
